Relations of Homo sapiens URI1 in curated interaction databases, through Pathway Commons

URI1 interacts with ACTA2 (IntAct) [PMID 15923622]; AIP (IntAct) [PMID 25036637]; AKAP1 (BioGRID) [PMID 34079125]; AKT1 (BioGRID) [PMID 34941261]; AMOTL1 (HPRD) [PMID 16055720]; APP (BioGRID) [PMID 21832049]; ARID1A (HPRD) [PMID 16055720]; ARNT (IntAct) [PMID 25453901]; ASB7 (IntAct/BioGRID) [PMID 28514442, 33961781]; ATF7 (IntAct/BioGRID) [PMID 20195357]; BCAR1 (BioGRID) [PMID 33001583]; BCL7B (BioGRID) [PMID 24981860]; BRDT (BioGRID) [PMID 30554943]; CACYBP (IntAct) [PMID 25036637]; CAD (HPRD) [PMID 16055720]; CDC37 (IntAct) [PMID 25036637]; CDC73 (IntAct) [PMID 15923622]; CDK2 (HPRD) [PMID 14615539]; CFDP1 (HPRD) [PMID 16055720]; CHIC1 (BioGRID) [PMID 33961781]; CHTF18 (HPRD) [PMID 16055720]; CIAO1 (BioGRID) [PMID 32296183, 37689310]; COPG1 (BioGRID) [PMID 35271311]; CPSF1 (HPRD) [PMID 16055720]; CPSF6 (HPRD) [PMID 16055720].
URI1 interacts with CRCP (BioGRID) [PMID 24981860]; CTR9 (IntAct) [PMID 15923622]; DDX3X (HPRD) [PMID 16055720]; DET1 (BioGRID) [PMID 37689310]; DHX30 (HPRD) [PMID 16055720]; DIAPH1 (HPRD) [PMID 16055720]; DMAP1 (BioGRID/HPRD) [PMID 15367675]; DNAAF10 (BioGRID) [PMID 23667685, 24981860, 27780869, 28561026, 31738558]; DNAJA2 (BioGRID) [PMID 27780869]; DPF2 (IntAct/BioGRID) [PMID 24981860]; EGLN3 (BioGRID) [PMID 26972000]; EPRS1 (HPRD) [PMID 16055720]; FAM168A (BioGRID) [PMID 33961781]; FGFR3 (IntAct/BioGRID) [PMID 35384245]; FKBP5 (BioGRID) [PMID 35271311]; FKBP6 (IntAct) [PMID 25036637]; FLT4 (IntAct/BioGRID) [PMID 35384245]; GPN1 (BioGRID) [PMID 17643375]; GPN3 (BioGRID) [PMID 27780869, 33961781]; GRK6 (IntAct/BioGRID) [PMID 32707033]; GTF2F1 (IntAct) [PMID 12737519]; GTF2F2 (IntAct/HPRD) [PMID 12737519, 20195357]; HERC2 (BioGRID) [PMID 25476789]; HNRNPK (HPRD) [PMID 16055720]; HNRNPL (BioGRID/HPRD) [PMID 16055720, 28611215].
URI1 interacts with HNRNPU (HPRD) [PMID 16055720]; HSF2 (IntAct) [PMID 25036637]; HSP90AA1 (IntAct/BioGRID) [PMID 19875381]; IMMP1L (IntAct/BioGRID) [PMID 31617661]; IRAK1 (IntAct/BioGRID) [PMID 32707033]; ITCH (BioGRID/HPRD) [PMID 16055720]; KEAP1 (BioGRID) [PMID 31541481]; KRT18 (BioGRID) [PMID 27780869]; KSR2 (IntAct/BioGRID) [PMID 32707033]; LEO1 (IntAct) [PMID 15923622]; LMNA (BioGRID) [PMID 27780869]; MAP3K3 (IntAct) [PMID 14743216]; MAT2A (BioGRID) [PMID 27780869]; MED9 (BioGRID) [PMID 35271311]; MYH9 (IntAct) [PMID 15923622]; MYZAP (BioGRID/HPRD) [PMID 16055720, 24981860]; NEDD4 (BioGRID/HPRD) [PMID 16055720]; NOC4L (BioGRID) [PMID 27780869]; NOP58 (BioGRID) [PMID 27780869]; NPHP1 (IntAct/BioGRID) [PMID 26638075]; NUDCD3 (IntAct) [PMID 25036637]; NUDT21 (HPRD) [PMID 16055720]; OFD1 (IntAct/BioGRID) [PMID 26638075]; OGT (IntAct) [PMID 27505673]; PAF1 (IntAct) [PMID 15923622].
URI1 interacts with PCBP2 (BioGRID) [PMID 27780869]; PCNA (IntAct) [PMID 26030842]; PDRG1 (BioGRID) [PMID 23667685, 24981860, 26344197, 27780869, 31738558]; PFDN2 (IntAct/BioGRID) [PMID 15923622, 23667685, 24981860, 25036637, 27780869, 28514442 and 3 more]; PFDN4 (BioGRID) [PMID 33961781]; PFDN5 (IntAct/BioGRID) [PMID 25036637, 27780869]; PFDN6 (BioGRID) [PMID 23667685, 24981860, 27780869, 31738558, 35271311]; PIH1D1 (IntAct/BioGRID) [PMID 23667685, 24656813, 24981860, 26186194, 27780869, 28514442 and 3 more]; PKN3 (IntAct/BioGRID) [PMID 32707033]; PKP3 (BioGRID) [PMID 27780869]; PLD2 (BioGRID) [PMID 35007762]; POLR1A (IntAct/BioGRID) [PMID 24981860, 26496610, 27780869, 28561026]; POLR1B (BioGRID) [PMID 24981860]; POLR1C (BioGRID) [PMID 24981860, 27780869, 28561026, 35271311]; POLR1D (BioGRID) [PMID 24981860, 27780869, 33961781, 35271311]; POLR1E (BioGRID) [PMID 24981860]; POLR1G (BioGRID) [PMID 24981860]; POLR1H (BioGRID) [PMID 24981860]; POLR2A (IntAct/BioGRID/HPRD) [PMID 15923622, 16055720, 24981860, 27780869, 28561026, 33961781]; POLR2B (BioGRID/HPRD) [PMID 16055720, 24981860, 28561026, 35271311]; POLR2C (BioGRID/HPRD) [PMID 16055720, 24981860, 34079125]; POLR2D (BioGRID) [PMID 24981860]; POLR2E (BIND/IntAct/BioGRID/HPRD) [PMID 12737519, 14615539, 15923622, 16055720, 23667685, 24981860 and 6 more]; POLR2F (BioGRID) [PMID 24981860]; POLR2G (BioGRID) [PMID 24981860].
URI1 interacts with POLR2H (BioGRID) [PMID 24981860, 27780869, 35271311]; POLR2I (BioGRID) [PMID 24981860]; POLR2J (BioGRID) [PMID 24981860, 33961781, 35271311]; POLR2K (BioGRID) [PMID 24981860, 35271311]; POLR2L (BioGRID) [PMID 24981860, 33961781]; POLR2M (BioGRID/HPRD) [PMID 16055720, 24981860]; POLR3A (BioGRID/HPRD) [PMID 16055720, 24981860, 27780869, 28561026]; POLR3B (BioGRID) [PMID 24981860, 27780869, 28561026, 35271311]; POLR3D (BioGRID) [PMID 24981860, 27780869, 35271311]; POLR3E (IntAct/BioGRID) [PMID 24981860, 26496610, 27780869, 33961781]; POLR3H (BioGRID) [PMID 24981860]; POLR3K (BioGRID) [PMID 24981860, 33961781]; PPEF2 (IntAct/BioGRID) [PMID 27880917]; PPP1CA (IntAct/BioGRID) [PMID 26186194, 27173435, 27780869, 27880917, 28330616, 28514442 and 3 more]; PPP1CB (IntAct/BioGRID) [PMID 26496610, 27173435, 27780869]; PPP1CC (IntAct/BioGRID) [PMID 21397856, 24366813, 26186194, 26496610, 27505673, 28330616 and 4 more]; PPP1R15B (IntAct) [PMID 25453901]; PPP1R3A (BioGRID) [PMID 24366813]; PPP1R7 (IntAct/BioGRID) [PMID 27173435]; PPP2CA (BioGRID) [PMID 27780869]; PPP2CB (BioGRID) [PMID 27780869]; PPP2R1A (BioGRID) [PMID 27780869]; PRPF8 (BioGRID/HPRD) [PMID 16055720, 28515276, 28561026]; PRPS2 (BioGRID) [PMID 33961781]; PSMD14 (BioGRID) [PMID 30745168].
URI1 interacts with PSMD2 (IntAct) [PMID 25036637]; PTDSS2 (BioGRID) [PMID 35271311]; PTGES3 (IntAct/BioGRID) [PMID 25036637, 33961781, 35271311]; RAPGEF2 (HPRD) [PMID 16055720]; RECQL4 (BioGRID) [PMID 29229926]; RIGI (BioGRID) [PMID 32513696]; RNF43 (BioGRID) [PMID 35676246]; RPAP2 (BioGRID/HPRD) [PMID 16055720, 17643375, 24981860, 28561026, 35271311]; RPAP3 (IntAct/BioGRID/HPRD) [PMID 16055720, 17643375, 19450687, 23667685, 24981860, 25036637 and 5 more]; RPL12P2 (BioGRID) [PMID 27780869]; RPRD1A (BioGRID) [PMID 24981860]; RPRD1B (BioGRID) [PMID 24981860, 27780869]; RPRD2 (BioGRID) [PMID 24981860]; RPS3A (HPRD) [PMID 16055720]; RPS6KB1 (BioGRID) [PMID 21397856]; RUVBL1 (IntAct/BioGRID/HPRD) [PMID 14615539, 15923622, 20371770, 23667685, 27780869, 28514442 and 4 more]; RUVBL2 (IntAct/BioGRID/HPRD) [PMID 14615539, 15923622, 17643375, 23667685, 27780869, 28514442 and 5 more]; SCP2 (IntAct/BioGRID) [PMID 26186194, 28514442, 33961781]; SKAP1 (IntAct/BioGRID) [PMID 26186194, 28514442, 33961781]; SKP2 (HPRD) [PMID 14615539]; SMARCC1 (HPRD) [PMID 16055720]; SRSF7 (HPRD) [PMID 16055720]; STAP1 (IntAct/HPRD) [PMID 14615539, 15923622]; STIP1 (IntAct) [PMID 25036637]; SUGT1 (IntAct) [PMID 25036637].
URI1 interacts with SUPT6H (BioGRID) [PMID 27780869]; TAB1 (IntAct) [PMID 27505673]; TANGO6 (BioGRID) [PMID 28561026]; TBC1D32 (BioGRID) [PMID 32060556]; TBC1D7 (BioGRID) [PMID 28561026]; THRAP3 (HPRD) [PMID 16055720]; TPTE (BioGRID) [PMID 28675297]; TPTE2 (BioGRID) [PMID 28675297, 33961781]; TRIM28 (BioGRID) [PMID 27780869]; TRIM52 (BioGRID) [PMID 33961781]; TRIM67 (BioGRID) [PMID 36215168]; TSC1 (BioGRID) [PMID 28561026]; TTI1 (IntAct/BioGRID) [PMID 20371770]; UXT (BIND/IntAct/BioGRID) [PMID 14615539, 21730289, 24981860, 27780869, 28514442, 31738558 and 1 more]; VIRMA (BioGRID) [PMID 29507755]; VWA5A (BioGRID) [PMID 33961781]; WBP2 (HPRD) [PMID 16055720]; WDR77 (BioGRID) [PMID 28977470]; WWP1 (BioGRID) [PMID 33961781]; WWP2 (BioGRID) [PMID 31048545]; XPO1 (BioGRID) [PMID 26673895]; YBX1 (HPRD) [PMID 16055720]; YWHAB (BioGRID) [PMID 27780869]; ZBBX (IntAct/BioGRID) [PMID 28514442, 33961781]; ZC3HAV1 (BioGRID) [PMID 27780869].
URI1 interacts with ZNHIT2 (BioGRID) [PMID 28561026].
URI1 is in a complex with CUL1 (CORUM) [PMID 14615539]; PDRG1 (IntAct) [PMID 14681455, 31738558]; PFDN2 (IntAct/CORUM) [PMID 14615539, 14681455, 31738558]; PFDN6 (IntAct) [PMID 14681455, 31738558]; POLR2E (CORUM) [PMID 14615539]; RUVBL1 (CORUM) [PMID 14615539]; RUVBL2 (CORUM) [PMID 14615539]; SKP1 (CORUM) [PMID 14615539]; SKP2 (CORUM) [PMID 14615539]; STAP1 (CORUM) [PMID 14615539]; UXT (IntAct) [PMID 14681455, 31738558].